Organism: Mus musculus
Source: miEAA, GO Annotations indirect mature

microRNAs (73):
mmu-miR-1192, mmu-miR-129-5p, mmu-miR-132-3p, mmu-miR-133a-3p, mmu-miR-133b-3p, mmu-miR-136-5p, mmu-miR-149-5p, mmu-miR-15a-5p, mmu-miR-17-5p, mmu-miR-1843a-5p, mmu-miR-185-5p, mmu-miR-1897-5p, mmu-miR-190a-5p, mmu-miR-190b-5p, mmu-miR-1958, mmu-miR-1964-5p, mmu-miR-19b-3p, mmu-miR-1b-5p, mmu-miR-223-3p, mmu-miR-25-3p, mmu-miR-26a-5p, mmu-miR-291b-3p, mmu-miR-297b-3p, mmu-miR-29a-3p, mmu-miR-30a-3p,
mmu-miR-30a-5p, mmu-miR-30b-3p, mmu-miR-30b-5p, mmu-miR-30c-1-3p, mmu-miR-30c-5p, mmu-miR-30d-5p, mmu-miR-30e-5p, mmu-miR-32-5p, mmu-miR-329-3p, mmu-miR-340-5p, mmu-miR-3473a, mmu-miR-34b-5p, mmu-miR-362-3p, mmu-miR-363-3p, mmu-miR-367-3p, mmu-miR-384-5p, mmu-miR-425-5p, mmu-miR-448-3p, mmu-miR-448-5p, mmu-miR-466a-3p, mmu-miR-466b-3p, mmu-miR-466c-3p, mmu-miR-466d-3p, mmu-miR-466e-3p, mmu-miR-466f-3p,
mmu-miR-466m-3p, mmu-miR-466n-3p, mmu-miR-466o-3p, mmu-miR-466p-3p, mmu-miR-466q, mmu-miR-467f, mmu-miR-467g, mmu-miR-495-3p, mmu-miR-5101, mmu-miR-5114, mmu-miR-5116, mmu-miR-654-3p, mmu-miR-669h-3p, mmu-miR-669i, mmu-miR-669j, mmu-miR-669k-3p, mmu-miR-690, mmu-miR-692, mmu-miR-694, mmu-miR-7b-5p, mmu-miR-882, mmu-miR-92a-3p, mmu-miR-92b-3p

microRNA set: positive regulation of nuclear-transcribed mRNA poly(A) tail shortening (GO:0060213)
